GO term: glucosyltransferase activity
Species: Gallus gallus
Database: Gene Ontology annotations
Description: Catalysis of the transfer of a glucosyl group to an acceptor molecule, typically another carbohydrate or a lipid.
Identifier: GO:0046527
Parent terms: is a hexosyltransferase activity
Child terms with annotated genes: dolichyl-phosphate-glucose-glycolipid alpha-glucosyltransferase activity (3); alpha-1,4-glucan glucosyltransferase (NDP-glucose donor) activity (1); UDP-glucosyltransferase activity (11)
Aspect: molecular function
Evidence codes: IBA biological aspect of ancestor; IEA electronic annotation

Genes annotated directly (5):
- GBA2 (glucosylceramidase beta 2): enables, IEA
- KDELC1 (KDEL motif containing 1): enables, IBA
- KDELC2 (KDEL motif containing 2): enables, IBA
- LOC107050229 (glucosylceramidase-like): enables, IEA
- POGLUT1 (protein O-glucosyltransferase 1): enables, IEA

Further genes annotated to more specific terms (11):
ALG10 ALG5 ALG6 ALG8 B3GLCT GYG1 GYG2 GYS2 UGCG UGGT1 UGGT2
